Rhabdomyosarcoma, Embryonal
Homo sapiens, Comparative Toxicogenomics Database

Identifier: MESH:D018233

Marker or mechanism genes (7):
- ARID1A (AT-rich interaction domain 1A): PMID 29376028
- YAP1 (Yes1 associated transcriptional regulator): PMID 31494105
- SETD2 (SET domain containing 2, histone lysine methyltransferase): PMID 29376028
- DMD (dystrophin): PMID 24793134
- MYOD1 (myogenic differentiation 1): PMID 24793135
- BUB1B (BUB1 mitotic checkpoint serine/threonine kinase B): PMID 15475955
- BCOR (BCL6 corepressor): PMID 29376028
